Organism: Homo sapiens
Source: Enrichr library Rare Diseases GeneRIF Gene Lists
Set type: genes associated with a disease
Resource: https://www.ncbi.nlm.nih.gov/gene/about-generif

Genes (246):
ABCA12, ACAD9, ACE, AIMP1, ALPK1, ANK2, ANXA11, AP1AR, AR, ARHGEF38, ARLN, ARSJ, ARX, ATM, ATP5PF, AXL, BDH2, BOLA3, C9orf72, CACNA1A, CAMK2D, CAMTA1, CARD11, CASP6, CCDC39,
CCDC40, CCL17, CCL20, CCL26, CDH1, CDHR3, CENPE, CFAP410, CFI, COL25A1, COL7A1, COMT, COX10, COX15, COX4I1, COX5A, COX8A, COXFA4, CXXC4, CYP27A1, CYP2U1, DKK2, DNAAF1, DNAAF11, DNAAF4,
DNAAF5, DNAH11, DNAH5, DNAI1, DPCD, DRC4, DSP, ECHS1, EGF, ELOVL6, ELP3, ENPEP, EPAS1, EPO, ETNPPL, EZH2, FABP2, FAM241A, FERMT1, FH, FOXRED1, FPR2, FUS, GAR1, GFM1,
GFM2, GJB3, GJB4, GJB6, GLRX5, GPX1, GSDMB, GSTCD, GSTP1, GTPBP3, HADH, HIBCH, HIF1A, HINT1, IARS2, INTS12, KIFAP3, LARP7, LDLR, LEF1, LIAS, LIPT1, LRIT3, LRPPRC, MAD2L1,
MANBA, MARS2, MBL2, MCU, MCUB, METTL14, MFF, MMP9, MOBP, MRPS22, MRPS34, MT-ATP6, MT-ATP8, MT-CO1, MT-CO2, MT-CO3, MT-ND1, MT-ND2, MT-ND3, MT-ND4, MT-ND5, MT-ND6, MT-TI, MT-TK, MT-TL1,
MT-TV, MT-TW, MTFMT, MTOR, MTRFR, MYOZ2, NARS2, NDNF, NDST3, NDST4, NDUFA11, NDUFA13, NDUFA9, NDUFAF1, NDUFAF2, NDUFAF4, NDUFAF5, NDUFAF6, NDUFS1, NDUFS2, NDUFS3, NDUFS4, NDUFS7, NDUFS8, NDUFV1,
NDUFV2, NEK1, NEUROG2, NFKB1, NPNT, NPTX2, NT5E, OCLN, ODAD1, ODAD2, OPA3, OPN3, ORMDL3, OSTC, PAPSS1, PARS2, PDE5A, PDHA1, PDHB, PDHX, PET100, PEX6, PITX2, PKN1, PKP1,
PLA2G12A, PLA2G6, PLOD3, PNPT1, POLG, PON1, PPA2, PRDM5, PRKN, PRSS12, PTEN, PTPN21, PTPRD, RGS2, RHBDF2, RNR2, RPL34, RRH, RSPH1, RSPH4A, SCFD1, SCO2, SDHA, SDHAF1, SDHAF2,
SDHB, SDHC, SDHD, SEC24B, SEC24D, SERAC1, SERPINA1, SGMS2, SHC1, SLC19A2, SLC19A3, SLC25A46, SLC39A8, SLC9B2, SLIRP, SNCA, SOD1, SPAG1, SRSF2, SUCLA2, SURF1, SYN3, SYNPO2, TACO1, TACR3,
TARDBP, TBCK, TET2, TGFB1, TIFA, TJP1, TOP2A, TP53, TRAM1L1, TSFM, TTC19, TUFM, UBE2D3, UGT8, UNC13A, USP53, VAC14, VAPB, VEGFA, ZGRF1, ZMYND10

Gene set: Leigh syndrome
